GO term: asymmetric neuroblast division
Species: Gallus gallus
Database: Gene Ontology annotations
Description: The process resulting in the physical partitioning and separation of a neuroblast into two daughter cells with different developmental potentials.
Identifier: GO:0055059
Parent terms: is a asymmetric cell division; is a cell fate commitment; is a neuroblast division
Child terms with annotated genes: establishment or maintenance of neuroblast polarity (2)
Aspect: biological process
Evidence codes: IEA electronic annotation

Genes annotated directly (2):
- ARHGEF2 (Rho/Rac guanine nucleotide exchange factor 2): involved in, IEA
- SOX5 (SRY-box 5): involved in, IEA

Further genes annotated to more specific terms (2):
- DOCK7 (dedicator of cytokinesis 7)
- RAB10 (RAB10, member RAS oncogene family)
